striated muscle cell differentiation (GO:0051146)
Homo sapiens, miEAA, GO Annotations indirect mature

microRNAs (85):
- hsa-miR-6884-5p
- hsa-miR-1277-5p
- hsa-miR-223-5p
- hsa-miR-6514-3p
- hsa-miR-4728-5p
- hsa-miR-5011-5p
- hsa-miR-6506-5p
- hsa-miR-612
- hsa-miR-3689a-3p
- hsa-miR-5588-3p
- hsa-miR-18a-5p
- hsa-miR-383-3p
- hsa-miR-1285-3p
- hsa-miR-3924
- hsa-miR-5690
- hsa-miR-124-3p
- hsa-miR-6779-5p
- hsa-miR-4505
- hsa-miR-5192
- hsa-miR-3192-5p
- hsa-miR-6771-5p
- hsa-miR-335-5p
- hsa-miR-3681-3p
- hsa-miR-1295a
- hsa-miR-4314
- hsa-miR-1273h-5p
- hsa-miR-128-3p
- hsa-miR-3187-5p
- hsa-miR-214-5p
- hsa-miR-204-3p
- hsa-miR-6893-5p
- hsa-miR-6499-5p
- hsa-miR-4693-3p
- hsa-miR-665
- hsa-miR-30b-3p
- hsa-miR-5689
- hsa-miR-149-3p
- hsa-miR-5189-5p
- hsa-miR-6505-5p
- hsa-miR-2114-5p
- hsa-miR-24-3p
- hsa-miR-3689b-3p
- hsa-miR-4528
- hsa-miR-6883-5p
- hsa-miR-6799-5p
- hsa-miR-574-5p
- hsa-miR-8076
- hsa-miR-190a-3p
- hsa-miR-6860
- hsa-miR-5787
- hsa-miR-6847-3p
- hsa-miR-4722-5p
- hsa-miR-297
- hsa-miR-567
- hsa-miR-940
- hsa-miR-4284
- hsa-miR-6785-5p
- hsa-miR-510-5p
- hsa-miR-4649-3p
- hsa-miR-615-3p
- hsa-miR-7160-5p
- hsa-miR-6867-5p
- hsa-miR-7151-3p
- hsa-miR-6780a-5p
- hsa-miR-3688-3p
- hsa-miR-6811-3p
- hsa-miR-216a-3p
- hsa-miR-7977
- hsa-miR-6746-5p
- hsa-miR-4646-5p
- hsa-miR-326
- hsa-miR-330-5p
- hsa-miR-619-5p
- hsa-miR-4768-3p
- hsa-miR-4438
- hsa-miR-3178
- hsa-miR-3613-3p
- hsa-miR-1827
- hsa-miR-511-3p
- hsa-miR-5693
- hsa-miR-6808-5p
- hsa-miR-485-5p
- hsa-miR-3689c
- hsa-miR-514a-5p
- hsa-miR-7106-5p
